Organism: Homo sapiens
Source: Enrichr library Rummagene kinases
Set type: gene sets mined from supplementary tables of open-access papers
Resource: https://rummagene.com/

Genes (55):
- ACAP2 (ArfGAP with coiled-coil, ankyrin repeat and PH domains 2)
- BABAM2 (BRISC and BRCA1 A complex member 2)
- BOD1 (biorientation of chromosomes in cell division 1)
- BOD1L2 (biorientation of chromosomes in cell division 1 like 2)
- BORCS6 (BLOC-1 related complex subunit 6)
- BTN2A1 (butyrophilin subfamily 2 member A1)
- BTN2A2 (butyrophilin subfamily 2 member A2)
- BTN2A3P (butyrophilin subfamily 2 member A3, pseudogene)
- CPNE3 (copine 3)
- CSRP1 (cysteine and glycine rich protein 1)
- DDX23 (DEAD-box helicase 23)
- DEK (DEK proto-oncogene)
- E2F6 (E2F transcription factor 6)
- EEA1 (early endosome antigen 1)
- FBXL18 (F-box and leucine rich repeat protein 18)
- FBXO5 (F-box protein 5)
- FZD6 (frizzled class receptor 6)
- GRAMD4 (GRAM domain containing 4)
- H2BC11 (H2B clustered histone 11)
- HAUS7 (HAUS augmin like complex subunit 7)
- ING3 (inhibitor of growth family member 3)
- KCNH4 (potassium voltage-gated channel subfamily H member 4)
- KRT16 (keratin 16)
- LFNG (LFNG O-fucosylpeptide 3-beta-N-acetylglucosaminyltransferase)
- MRPL55 (mitochondrial ribosomal protein L55)
- MVB12A (multivesicular body subunit 12A)
- NAXD (NAD(P)HX dehydratase)
- NBR1 (NBR1 autophagy cargo receptor)
- NCBP2AS2 (NCBP2 antisense 2 (head to head))
- NSMCE2 (NSE2 SUMO ligase component of SMC5/6 complex)
- PANK3 (pantothenate kinase 3)
- PCSK6 (proprotein convertase subtilisin/kexin type 6)
- PIAS1 (protein inhibitor of activated STAT 1)
- PPIE (peptidylprolyl isomerase E)
- PPP1R2 (protein phosphatase 1 regulatory inhibitor subunit 2)
- PPP1R2B (PPP1R2 family member B)
- PPP1R2P1 (protein phosphatase 1 regulatory inhibitor subunit 2 pseudogene 1)
- PPP2R3A (protein phosphatase 2 regulatory subunit B''alpha)
- PRR29 (proline rich 29)
- RASGRP2 (RAS guanyl releasing protein 2)
- SEC22A (SEC22 homolog A, vesicle trafficking protein)
- SLC27A4 (solute carrier family 27 member 4)
- SLC35D2 (solute carrier family 35 member D2)
- SMC2 (structural maintenance of chromosomes 2)
- TIPARP (TCDD inducible poly(ADP-ribose) polymerase)
- TMEM132E (transmembrane protein 132E)
- TMEM42 (transmembrane protein 42)
- TNFSF12 (TNF superfamily member 12)
- TNFSF12-TNFSF13 (TNFSF12-TNFSF13 readthrough)
- TRABD (TraB domain containing)
- TTC9B (tetratricopeptide repeat domain 9B)
- UCK2 (uridine-cytidine kinase 2)
- VEGFD (vascular endothelial growth factor D)
- WDR77 (WD repeat domain 77)
- ZNF436 (zinc finger protein 436)

Gene set: PMC9691391-7945884.f3.pdf-99-ENSG00000143674 MAP3K21
Study: PMC9691391
